# nateglinide

Organism: Homo sapiens
Source: DSigDB
Evidence: text mining of abstracts

Genes named with it (6):
- CYP2C8 (cytochrome P450 family 2 subfamily C member 8): PMID 22842957, 20609060, 20609060, 20609060, 20609060, 20609060
- GCG (glucagon): PMID 21194775, 24461109, 22982177, 22982177, 23493856, 21251178
- HBB (hemoglobin subunit beta): PMID 23602502, 24843581, 24727234, 24225338, 24176451, 23493856
- INS (insulin): PMID 23324437, 21185798, 24381497, 22727067, 24273582, 21330640
- KCNJ11 (potassium inwardly rectifying channel subfamily J member 11): PMID 23926410, 23926410, 21923736, 24150606, 22209866, 22209866
- NFKBIL1 (NFKB inhibitor like 1): PMID 22221095, 22221095, 22842957, 23121773, 23121773, 24150606
